Gene list: Horsepox virus HSPV065 (putative membrane protein)
Species: Homo sapiens
Database: Enrichr library Virus-Host PPI P-HIPSTer 2020
Set type: human proteins that interact, or are predicted to interact, with a virus or viral protein
Resource: http://phipster.org/

Genes (9):
YWHAG, YWHAB, PTK2, YWHAZ, YWHAE, SFN, YWHAH, YWHAQ, PTK2B
